GO term: cardiac cell fate specification
Species: Mus musculus
Database: Gene Ontology annotations
Description: The process involved in the specification of cardiac cell identity. Once specification has taken place, a cell will be committed to differentiate down a specific pathway if left in its normal environment.
Identifier: GO:0060912
Synonyms: cardiocyte cell fate specification
Parent terms: is a cell fate specification; part of cardiac cell fate commitment
Aspect: biological process
Evidence codes: IMP mutant phenotype

Genes annotated directly (2):
- Abcg2 (ATP binding cassette subfamily G member 2 (Junior blood group)): acts upstream of or within, IMP PMID:18787193
- Tenm4 (teneurin transmembrane protein 4): acts upstream of or within, IMP PMID:17350578
